microRNA set: GO0018344 protein geranylgeranylation
Species: Homo sapiens
Database: miEAA, miRWalk GO mature

microRNAs (5):
- hsa-miR-124-3p
- hsa-miR-16-5p
- hsa-miR-192-5p
- hsa-miR-215-5p
- hsa-miR-26b-5p
